Organism: Homo sapiens
Source: miEAA, NPInter mature

microRNAs (12):
hsa-miR-1234-3p, hsa-miR-1914-3p, hsa-miR-197-3p, hsa-miR-199a-3p, hsa-miR-2861, hsa-miR-3116, hsa-miR-412-3p, hsa-miR-4269, hsa-miR-4323, hsa-miR-598-3p, hsa-miR-665, hsa-miR-766-3p

microRNA set: PPFIA3
